Organism: Homo sapiens
Source: MSigDB 2026.2.Hs, GO cellular component

Members (8):
ERLEC1 OS9 SEL1L MARCHF6 HERPUD1 UBE2J1 FAM8A1 SYVN1

Gene list: GOCC_ER_UBIQUITIN_LIGASE_COMPLEX
ER ubiquitin ligase complex
Exact source: GO:0000835
